GO term: R-SMAD binding
Species: Mus musculus
Database: Gene Ontology annotations
Description: Binding to a receptor-regulated SMAD signaling protein.
Identifier: GO:0070412
Synonyms: pathway restricted SMAD binding; pathway-restricted SMAD binding; receptor regulated SMAD binding; receptor-regulated SMAD binding
Parent terms: is a SMAD binding
Aspect: molecular function
Evidence codes: IBA biological aspect of ancestor; IDA direct assay; IEA electronic annotation; IPI physical interaction; ISO sequence orthology; ISS sequence or structural similarity

Genes annotated directly (11):
- Myocd (myocardin): enables, IPI with Smad3 PMID:16224064
- Zeb2 (zinc finger E-box binding homeobox 2): enables, IDA PMID:16115198
- Zc3h3 (zinc finger CCCH type containing 3): enables, IDA PMID:16115198
- Arap1 (ArfGAP with RhoGAP domain, ankyrin repeat and PH domain 1): enables, ISS
- Foxh1 (forkhead box H1): enables, IDA PMID:9858566; IEA; ISO
- Ppm1a (protein phosphatase 1A, magnesium dependent, alpha isoform): enables, ISS; IEA; ISO
- Axin1 (axin 1): enables, IPI with Smad3 (has input Smad3) PMID:16601693
- Pmepa1 (prostate transmembrane protein, androgen induced 1): enables, IEA; IBA; ISO
- Pax6 (paired box 6): enables, IDA PMID:17251190; IEA; ISO
- Ldlrad4 (low density lipoprotein receptor class A domain containing 4): enables, IEA; IBA; ISO
- Trim33 (tripartite motif-containing 33): enables, ISS; ISO

Genes annotated directly: enables, ISO (6):
Ddx5 Mtmr4 Parp1 Pparg Ranbp3 Smurf1

Genes annotated directly: enables, IEA; ISO (11):
- Ankrd1 (ankyrin repeat domain 1)
- Drosha (drosha, ribonuclease type III)
- Fos (Fos proto-oncogene, AP-1 transcription factor subunit)
- Jun (Jun proto-oncogene, AP-1 transcription factor subunit)
- Men1 (multiple endocrine neoplasia 1)
- Rgcc (regulator of cell cycle)
- Smad2 (SMAD family member 2)
- Smad3 (SMAD family member 3)
- Smad4 (SMAD family member 4)
- Smad6 (SMAD family member 6)
- Stub1 (STIP1 homology and U-Box containing protein 1)
